microRNA set: CLIC6
Species: Homo sapiens
Database: miEAA, NPInter mature

microRNAs (25):
hsa-miR-1323, hsa-miR-1913, hsa-miR-194-5p, hsa-miR-199a-3p, hsa-miR-20b-3p, hsa-miR-302c-3p, hsa-miR-30a-3p, hsa-miR-30e-3p, hsa-miR-3138, hsa-miR-3143, hsa-miR-323a-3p, hsa-miR-324-3p, hsa-miR-379-3p, hsa-miR-411-3p, hsa-miR-4262, hsa-miR-4302, hsa-miR-4313, hsa-miR-493-3p, hsa-miR-548o-3p, hsa-miR-552-3p, hsa-miR-576-3p, hsa-miR-628-3p, hsa-miR-759, hsa-miR-802, hsa-miR-96-3p
